Organism: Homo sapiens
Source: miEAA, MNDR precursor

microRNAs (18):
hsa-mir-582, hsa-mir-600, hsa-mir-635, hsa-mir-935, hsa-mir-589, hsa-mir-641, hsa-mir-1247, hsa-mir-627, hsa-mir-1236, hsa-mir-545, hsa-mir-619, hsa-mir-1180, hsa-mir-662, hsa-mir-611, hsa-mir-769, hsa-mir-511, hsa-mir-1287, hsa-mir-654

microRNA set: Lung diseases interstitial
